Organism: Candida albicans SC5314
Source: Candida Genome Database phenotype annotations

Genes whose perturbation gives this phenotype (17):
- AHR1 (Zn(II)2Cys6 transcription factor AHR1): null, homozygous diploid, classical genetics PMID:27872238
- BRG1 (GATA-type transcription factor BRG1): null, homozygous diploid, classical genetics, at 4¿6 hpi PMID:40172223
- CAP1 (DNA-binding transcription factor): null, homozygous diploid, classical genetics, decreased killing of J774.1 macrophages after 3 hrs PMID:23706023
- CEK1 (mitogen-activated serine/threonine-protein kinase): null, homozygous diploid, classical genetics PMID:20100861; null, homozygous diploid, classical genetics, at 4¿6 hpi PMID:40172223; null, homozygous diploid, classical genetics, cek1/cek1 mutants are phagocytosed about twice as readily as wild-type PMID:20100861
- CHK1 (Chk1p): null, homozygous diploid, classical genetics, increased uptake as compared to CAF2-1 control strain PMID:20688824
- DUR1,2 (bifunctional urea carboxylase/allophanate hydrolase): null, homozygous diploid, classical genetics PMID:19188358
- FAS2 (trifunctional fatty acid synthase subunit): null, homozygous diploid, classical genetics, unlike wt, mutant triggers the phagocytosis and fungal-killing activities of neutrophils PMID:40138332
- GCN5 (histone acetyltransferase): null, homozygous diploid, classical genetics PMID:31263212
- GPX31: null, homozygous diploid, classical genetics PMID:24625675
- HOG1 (mitogen-activated protein kinase): null, homozygous diploid, classical genetics, decreased killing of J774.1 macrophages after 3 hrs PMID:23706023
- LRP1: null, homozygous diploid, classical genetics, more readily internalized by macrophages PMID:42157077
- MAD2 (spindle checkpoint protein): null, homozygous diploid, classical genetics, at 4¿6 hpi PMID:40172223
- MNS1 (mannosyl-oligosaccharide 1,2-alpha-mannosidase): null, homozygous diploid, classical genetics, mutants taken up more rapidly by bone-marrow derived macrophages PMID:20123707
- NMD5 (Nmd5p): null, homozygous diploid, classical genetics, at 4¿6 hpi PMID:40172223
- RIM101 (alkaline-responsive transcriptional regulator): null, homozygous diploid, classical genetics, at 4¿6 hpi PMID:40172223
- SLR1 (Slr1p): null, homozygous diploid, classical genetics PMID:23381995
- STP2 (Stp2p): null, homozygous diploid, classical genetics PMID:27872238; null, homozygous diploid, classical genetics PMID:24626429

Phenotype: resistance to phagocytosis: decreased
The ability of a pathogen to evade or escape phagocytosis by host cells such as macrophages.
